GO term: actin cytoskeleton
Species: Xenopus tropicalis
Database: Gene Ontology annotations
Description: The part of the cytoskeleton (the internal framework of a cell) composed of actin and associated proteins. Includes actin cytoskeleton-associated complexes.
Identifier: GO:0015629
Parent terms: is a cytoskeleton
Child terms with annotated genes: striated muscle thin filament (14); dynactin complex (7); actin filament (44); Arp2/3 protein complex (10); F-actin capping protein complex (3); myosin complex (63); cortical actin cytoskeleton (33); actin filament bundle (33); actomyosin (29); actin-based cell projection (94)
Aspect: cellular component
Evidence codes: IBA biological aspect of ancestor; IEA electronic annotation; ISS sequence or structural similarity

Genes annotated directly (3):
- actb (actin, beta): located in, ISS | is active in, IBA
- akap13 (A-kinase anchoring protein 13): colocalizes with, IBA
- mylk3 (myosin light chain kinase 3): colocalizes with, IBA

Genes annotated directly: located in, IEA (17):
- arpc2 (actin related protein 2/3 complex subunit 2)
- arpc1a (actin related protein 2/3 complex subunit 1A)
- kptn (kaptin (actin binding protein))
- arpc4 (actin related protein 2/3 complex subunit 4)
- vcl (vinculin)
- arpc1b (actin related protein 2/3 complex subunit 1B)
- iqgap1 (IQ motif containing GTPase activating protein 1)
- ttn (titin)
- arpc5l (actin related protein 2/3 complex subunit 5-like)
- ctnna2 (catenin alpha 2)
- actn3 (actinin alpha 3)
- LOC100488540 (actin-related protein 2/3 complex subunit 1A-B)
- arpc5 (actin related protein 2/3 complex subunit 5)
- ctnna1 (catenin alpha 1)
- abl2 (ABL proto-oncogene 2, non-receptor tyrosine kinase)
- dst (dystonin)
- abl1 (ABL proto-oncogene 1, non-receptor tyrosine kinase)

Genes annotated directly: located in, IEA | is active in, IBA (6):
- mprip (myosin phosphatase Rho interacting protein)
- dstn (destrin, actin depolymerizing factor)
- myo6 (myosin VI)
- cfl2 (cofilin 2 (non-muscle))
- triobp (TRIO and F-actin binding protein)
- cfl1 (cofilin 1 (non-muscle))

Genes annotated directly: is active in, IBA (71):
- ablim1 (actin binding LIM protein 1)
- ablim2 (actin binding LIM protein family member 2)
- ablim3 (actin binding LIM protein family member 3)
- acta1 (actin, alpha 1, skeletal muscle)
- acta2 (actin alpha 2, smooth muscle)
- acta4 (actin alpha 4)
- actc1 (actin, alpha, cardiac muscle 1)
- actg1 (actin gamma 1)
- actrt2 (actin related protein T2)
- arhgap36 (Rho GTPase activating protein 36)
- arhgap6 (Rho GTPase activating protein 6)
- avil (advillin)
- bin3 (bridging integrator 3)
- cald1 (caldesmon 1)
- capg (capping protein (actin filament), gelsolin-like)
- cnn1 (calponin)
- cnn2 (calponin)
- cnn3 (calponin 3, acidic)
- cttnbp2nl (CTTNBP2 N-terminal like)
- dennd2a (DENN/MADD domain containing 2A)
- dmtn (dematin actin binding protein)
- filip1 (filamin A interacting protein 1)
- filip1l (filamin A interacting protein 1-like)
- flii (FLII actin remodeling protein)
- fscn1 (fascin actin-bundling protein 1)
- fscn2 (fascin actin-bundling protein 2, retinal)
- gsn (gelsolin)
- hax1 (HCLS1 associated protein X-1)
- lima1 (LIM domain and actin binding 1)
- limd2 (LIM domain containing 2)
- LOC100496020 (adseverin)
- LOC101733172 (unconventional myosin-Ig)
- luzp1 (leucine zipper protein 1)
- macf1 (microtubule actin crosslinking factor 1)
- MGC75582 (MGC75582, possible similarity to act2)
- mtss1 (metastasis suppressor 1, gene 1)
- mtss1.2 (metastasis suppressor 1, gene 2)
- mtss2 (MTSS I-BAR domain containing 2)
- myo19 (myosin XIX)
- myo1a (myosin IA)
- myo1c (myosin IC)
- myo1d (myosin ID)
- myo1e (myosin IE, gene 1)
- myo1e.2 (myosin IE, gene 2)
- myo1f (myosin IF)
- myo1h (myosin IH)
- myo5a (myosin VA)
- myo5b (myosin VB)
- myo5c (myosin VC)
- myoz1 (myozenin 1)
- myoz2 (myozenin 2)
- myoz3 (myozenin 3)
- ophn1 (oligophrenin 1)
- parva (parvin alpha)
- parvb (parvin beta)
- parvg (parvin gamma)
- peak1 (pseudopodium-enriched atypical kinase 1)
- ppp1r9a (protein phosphatase 1 regulatory subunit 9A)
- ppp1r9al (protein phosphatase 1 regulatory subunit 9A like)
- ppp1r9b (protein phosphatase 1 regulatory subunit 9B)
- scin (scinderin)
- srcin1 (SRC kinase signaling inhibitor 1)
- svil (supervillin)
- synpo (synaptopodin)
- synpo2 (synaptopodin 2)
- synpo2l (synaptopodin 2-like)
- tagln (transgelin)
- tagln2 (transgelin 2)
- ttc17 (tetratricopeptide repeat domain 17)
- vil1 (villin 1)
- vill (villin like)

Further genes annotated to more specific terms (225):
abi1, abi2, abi3, abitram, actn1, actn2, actn4, actr10, actr1a, actr2, actr3, adgrv1, afap1, afap1l1, aif1l, amotl2, anks4b, anln, antxr1, antxrl, arf6, arf6.2, arpc3, asap1, atp8b1,
baiap2, bin2, bmf, calm1, calml4, capza1, capza2, capzb, ccdc102a, cd302, cd44, cdc42bpa, cdhr2, cgn, cgnl1, cib2, cobl, coro1a, coro1c, coro2a, coro2b, coro6, coro7, cotl1, cttn,
daam1, dbn1, dbnl, dctn2, dctn3, dctn4, dctn5, dctn6, diaph1, diaph2, diaph3, dixdc1, dnm1, dnm2, enah, eps8, ermn, espn, evl, ezr, fam107a, farp1, fblim1, fchsd2, fhl3,
fmn1, fmr1, gap43, gas2l1, gas2l2, gmfb, gmfg, grxcr2, hcls1, hip1, hip1r, inppl1a, kitlg, lcp1, ldb3, limch1, llgl1, llgl2, lmod2, lmod3, LOC100145115, LOC100485014, LOC100485322, LOC100485637, LOC100493121,
LOC100493774, LOC100494783, LOC100495065, LOC100495212, LOC100495638, LOC100495690, LOC100495802, LOC100495968, LOC100496364, LOC100497498, LOC101730386, LOC101734770, lpp, marcks, MGC76092, mlph, morn4, msn, mtm1, mtmr1, mtmr2, myh11, myh13, myh15, myh2,
myh3, myh4, myh4l, myh6, myh7, myh7b, myh7l, myh8, myh9, myl1, myl12b, myl3, myl4, myl6, myl9, myo10, myo10.2, myo15a, myo15b, myo16, myo18b, myo3a, myo3b, myo7a, myo7b,
myo9a, myo9b, myrip, nf2, ngdn, nherf1, osbpl3, palld, palm, pcdh15, pdlim1, pdlim3, pdlim4, pdlim5, pdzd7, pls1, pls3, podxl, pof1b, prom1, prom2, prom3, rdx, rflna, rflnb,
ripor2, rtkn, sh3gl1, sh3pxd2a, sh3pxd2b, shroom1, shroom2, shroom3, shroom4, shtn1, slc7a11, snx25, specc1, sptan1, sptb, sptbn1, sptbn2, sptbn4, sptbn5, stard10, strc, tenm2, tmod2, tmod3, tnnc1,
tnnc2, tnni1, tnni1.2, tnni2, tnni3, tnnt1, tnnt2, tnnt3, tpm1, tpm2, tpm3, tpm4, tspear, twf1, twf2, ush1c, ush2a, vasp, wdr1, whrn, wipf1, XB5900382, xirp1, xirp2, zyx
